# COVID-19 (part 1 of 2)

Organism: Homo sapiens
Source: Rat Genome Database disease ontology annotations
Evidence codes: EXP inferred from experiment; HEP high-throughput expression pattern; IAGP association of genotype and phenotype; IDA direct assay; IEP expression pattern; IMP mutant phenotype; ISO sequence orthology; ISS sequence or structural similarity

A Coronavirus infectious disease that is characterized by fever, cough and shortness of breath and that has material basis in Severe acute respiratory syndrome coronavirus 2 (SARS-CoV-2), a subtype of Betacoronavirus pandemicum.

Genes annotated directly (1268):
- CES1P2: HEP PMID:32228226
- IGKJ1: HEP PMID:32228226
- AF111167.2: HEP PMID:32228226
- MGAT1: HEP PMID:32228226
- TUBG1: HEP PMID:32228226
- CXCL10: EXP from CTD PMID:31986264; HEP PMID:32228226; HEP PMID:32407669; 1 more | severity, IEP PMID:31986264; IEP PMID:32360286; IEP PMID:32427582
- EBF4: HEP PMID:32228226
- ADAM9: HEP PMID:32228226
- DEPP1: HEP PMID:32228226
- UACA: HEP PMID:32228226
- GSTO1: HEP PMID:32228226
- ZFYVE28: HEP PMID:32228226
- CKS2: HEP PMID:32228226
- IL6: EXP from CTD PMID:32026671; IEP PMID:32416070; IEP PMID:32696007 | disease progression, IEP PMID:32345579; IEP PMID:32407836 | severity, IEP PMID:31986264; IEP PMID:32125452; IEP PMID:32164089; 7 more
- TRA2B: HEP PMID:32377375
- BUB1B: HEP PMID:32228226
- FCRL6: HEP PMID:32228226
- SOWAHD (sosondowah ankyrin repeat domain family member D): HEP PMID:32228226
- IGHGP: HEP PMID:32228226
- GLMP: HEP PMID:32228226
- APOL4: HEP PMID:32228226
- TLR2P1: HEP PMID:32228226
- CXCL11: HEP PMID:32407669
- ITSN1: HEP PMID:32228226
- S100A11: HEP PMID:32377375
- IGKV1D-16: HEP PMID:32228226
- MYOF: HEP PMID:32228226
- SNORD3C: HEP PMID:32228226
- F3: severity, IAGP PMID:32747830; IEP PMID:32198776
- RNA5-8SN2: HEP PMID:32228226
- C1orf21: HEP PMID:32228226
- CCNB1: HEP PMID:32228226
- MS4A2: HEP PMID:32228226
- TNFSF13B: HEP PMID:32407669
- TIMP1: HEP PMID:32228226
- IFI27L2: HEP PMID:32228226
- NRP1: IEP PMID:33082293; IEP PMID:34081912
- RNASE3: HEP PMID:32228226
- IGHV2-70D: HEP PMID:32228226
- IL1B: EXP from CTD PMID:32171193; HEP PMID:32377375; HEP PMID:32407669 | severity, IEP PMID:31986264
- EIF4E3: HEP PMID:32407669
- IGKV1-6: HEP PMID:32228226
- CXCL1: HEP PMID:32407669
- LGALS3: HEP PMID:32228226 | severity, IEP PMID:35115644
- CENPU: HEP PMID:32228226
- SNX3: HEP PMID:32228226
- IL9: severity, IEP PMID:31986264
- CENPW: HEP PMID:32228226
- TNFRSF10C: HEP PMID:32228226
- CREG1: HEP PMID:32228226
- IGKV1-37: HEP PMID:32228226
- HADHA: HEP PMID:32228226
- MTCH2: HEP PMID:32228226
- CXCL17: HEP PMID:32407669
- SGK1 (serum/glucocorticoid regulated kinase 1): HEP PMID:32377375
- IGHV4-34: HEP PMID:32228226
- IL1RN: HEP PMID:32407669
- KRTAP5-AS1: HEP PMID:32228226
- CEBPA-DT: HEP PMID:32228226
- EPHB1: HEP PMID:32228226
- CMTM2: HEP PMID:32228226
- CXCL8: EXP from CTD PMID:32161940; HEP PMID:32228226; HEP PMID:32377375; 3 more | disease progression, IEP PMID:32345579 | exacerbates, IEP PMID:33197260 | severity, IEP PMID:31986264; IEP PMID:32297828; IEP PMID:32365221; 2 more
- F8: EXP from CTD PMID:35255492
- MYO6: HEP PMID:32228226
- PZP2P: HEP PMID:32228226
- LCN2: IEP PMID:32696007
- IGHV3-69-1: HEP PMID:32228226
- YWHAG: HEP PMID:32228226
- ARK2C: HEP PMID:32228226
- NPPB: disease progression, IEP PMID:32293449; IEP PMID:32345579 | severity, IEP PMID:32302954; IEP PMID:32406594; IEP PMID:32427582; 1 more
- ASCC3: HEP PMID:32407669
- UGT2B11-AS1: HEP PMID:32228226
- IGHV3-22: HEP PMID:32228226
- COQ5: HEP PMID:32228226
- LILRB5: HEP PMID:32228226
- CARD6: HEP PMID:32228226
- AURKB (aurora kinase B): HEP PMID:32228226
- CABP4: HEP PMID:32228226
- TNF (tumor necrosis factor): EXP from CTD PMID:31986264; IAGP from ClinVar PMID:12759288; IEP PMID:32696007 | disease progression, IEP PMID:32345579 | severity, IEP PMID:31986264; IEP PMID:32365221; IEP PMID:32427582
- KLF6: HEP PMID:32407669
- FLT1: HEP PMID:32228226
- C1QA: HEP PMID:32228226
- CLDN7: HEP PMID:32228226
- ZNF830: HEP PMID:32228226
- MYH11: HEP PMID:32228226
- LINC02520: HEP PMID:32228226
- G6PC3: HEP PMID:32228226
- CLDND2: HEP PMID:32228226
- PTGDR: HEP PMID:32228226
- SLC30A4: HEP PMID:32228226
- PRDM1: HEP PMID:32228226
- AC078819.1: HEP PMID:32228226
- GC: disease progression, IAGP PMID:32770768 | susceptibility, IAGP PMID:32770768
- ITGA7: HEP PMID:32228226
- SLFN11: HEP PMID:32228226
- ENPP5: HEP PMID:32228226
- THBS1: IEP PMID:32696007
- IGKC: HEP PMID:32228226
- CDC25A: HEP PMID:32228226
- PRDX1: HEP PMID:32228226
- MERTK (MER proto-oncogene, tyrosine kinase): HEP PMID:32228226
- CD79A: HEP PMID:32377375
- PDSS1: HEP PMID:32228226
- RUMY3: HEP PMID:32228226
- SIGIRR (single Ig and TIR domain containing): HEP PMID:32228226
- AGT: EXP from CTD PMID:32048163
- HEBP1: HEP PMID:32228226
- KRT17P8: HEP PMID:32228226
- NTSR1: HEP PMID:32228226
- MSR1: HEP PMID:32228226
- CXCL9: IEP PMID:32416070; IEP PMID:32696007 | severity, IEP PMID:32360286
- ANO5: HEP PMID:32228226
- BTK: EXP from CTD PMID:32503877; IEP PMID:32503877
- HLA-DQB1: HEP PMID:32377375
- RPS6KA5: HEP PMID:32228226
- MMP1: IEP PMID:32696007
- HVCN1: HEP PMID:32228226
- LAMA2: HEP PMID:32228226
- TLR3: HEP PMID:33780352
- GDF11: HEP PMID:32228226
- IL2: EXP from CTD PMID:31986264; IEP PMID:32696007 | severity, IEP PMID:31986264
- ACVR1B: HEP PMID:32228226
- KIR3DS1: IAGP PMID:33928374
- AL035701.1: HEP PMID:32228226
- CTAGE6: HEP PMID:32228226
- CDKN1C: HEP PMID:32228226
- GASK1B: HEP PMID:32228226
- IGLC3 (immunoglobulin lambda constant 3 (Kern-Oz+ marker)): HEP PMID:32228226
- AC067930.5: HEP PMID:32228226
- FOXN2: HEP PMID:32407669
- H1-0: HEP PMID:32228226
- PCBP1: HEP PMID:32377375
- DEPDC1B: HEP PMID:32228226
- F2: disease progression, IEP PMID:32345579 | severity, IEP PMID:32198776; IEP PMID:32302954; IEP PMID:32350161
- ZNF100 (zinc finger protein 100): HEP PMID:32228226
- SPATS2L: HEP PMID:32228226
- AC009303.4: HEP PMID:32228226
- TPPP: HEP PMID:32228226
- MPND: HEP PMID:32228226
- AP000936.3: HEP PMID:32228226
- TRIM51BP: HEP PMID:32228226
- MCM10: HEP PMID:32228226
- CDHR1: HEP PMID:32228226
- TNNT2 (troponin T2, cardiac type): severity, IEP PMID:32297828
- IGLV3-16: HEP PMID:32228226
- RN7SL1: HEP PMID:32228226
- IGHV1-46: HEP PMID:32228226
- SULT1A1: HEP PMID:32228226
- IGKV1D-12: HEP PMID:32228226
- PSMB7: HEP PMID:32228226
- IGHV4-55: HEP PMID:32228226
- MT1F: HEP PMID:32228226
- AGPAT2: HEP PMID:32228226
- KIF2C: HEP PMID:32228226
- STS: HEP PMID:32228226
- LINC02724 (long independently transcribed non-coding RNA 2724): HEP PMID:32228226
- ENO1: HEP PMID:32228226
- PPBP: HEP PMID:32377375
- SPON1: HEP PMID:32228226
- C4BPB: severity, IAGP PMID:32747830
- C19orf84: HEP PMID:32228226
- LINC00869: HEP PMID:32228226
- IL2RG: severity, IEP PMID:32297828
- SELPLG: HEP PMID:32377375
- SLC4A4: HEP PMID:32228226
- ZBTB20: HEP PMID:32228226
- VIM: HEP PMID:32377375
- KIF11: HEP PMID:32228226
- PLK3: HEP PMID:32377375
- TPX2: HEP PMID:32228226
- MILR1: HEP PMID:32228226
- EPSTI1: HEP PMID:32228226; HEP PMID:32407669
- IGLL5: HEP PMID:32228226
- AC020978.3: HEP PMID:32228226
- BMAL2: HEP PMID:32228226
- TICRR (TOPBP1 interacting checkpoint and replication regulator): HEP PMID:32228226
- CCDC80: HEP PMID:32228226
- PKMYT1: HEP PMID:32228226
- ITGA1 (integrin subunit alpha 1): HEP PMID:32228226
- IGKV2D-29: HEP PMID:32228226
- LGALS9C: HEP PMID:32228226
- CDCA5: HEP PMID:32228226
- MACIR: HEP PMID:32228226
- NBN: HEP PMID:32407669
- CLEC12B (C-type lectin domain family 12 member B): HEP PMID:32228226
- ELANE: IEP PMID:32696007
- LGR6: HEP PMID:32228226
- SEMA6B: HEP PMID:32228226
- TRIP13: HEP PMID:32228226
- TPST1: HEP PMID:32228226
- ARHGAP31: HEP PMID:32228226
- TMEM45A: HEP PMID:32228226
- ACE: severity, IAGP PMID:32286246
- LINC00106: HEP PMID:32228226
- XXYLT1: HEP PMID:32228226
- AC131568.1: HEP PMID:32228226
- ACE2: EXP from CTD PMID:31996437; IMP PMID:32380511; ISS from MouseDO | severity, IAGP PMID:32220422; IDA PMID:34668775; IDA PMID:34668780
- BTG1P1 (BTG anti-proliferation factor 1 pseudogene 1): HEP PMID:32228226
- TXNDC5: HEP PMID:32377375
- SDHD: HEP PMID:32228226
- P2RY14: HEP PMID:32407669
- CES1P1: HEP PMID:32228226
- PPT1: HEP PMID:32228226
- NAMPT: HEP PMID:32377375; HEP PMID:32407669
- UBE2J1: HEP PMID:32377375
- IGKV2-29: HEP PMID:32228226
- PPIF: HEP PMID:32377375
- NME7 (NME/NM23 family member 7): HEP PMID:32407669
- LIM2: HEP PMID:32228226
- GLTC1: HEP PMID:32228226
- CAPZA2: HEP PMID:32407669
- CSF1: IEP PMID:32696007 | severity, IEP PMID:32360286
- CD4: severity, IEP PMID:32364527; IEP PMID:32427582
- IGLV4-60: HEP PMID:32228226
- ZFPM1: HEP PMID:32228226
- TFDP2: HEP PMID:32228226
- OAS1: EXP from CTD PMID:35835913; HEP PMID:32228226; IAGP from ClinVar
- PAQR4: HEP PMID:32228226
- IGKV3D-15: HEP PMID:32228226
- ZFP36L1: HEP PMID:32377375
- BMERB1 (bMERB domain containing 1): HEP PMID:32228226
- STT3A: HEP PMID:32228226
- MT1X: HEP PMID:32377375
- TYK2: EXP from CTD PMID:33307546
- IGLV3-1: HEP PMID:32228226
- MIR3648-1: HEP PMID:32228226
- COX5A: HEP PMID:32228226
- LYSMD2: HEP PMID:32407669
- ADA2 (adenosine deaminase 2): HEP PMID:32228226
- GBGT1: HEP PMID:32228226
- IGHV3-43: HEP PMID:32228226
- PLBD1 (phospholipase B domain containing 1): HEP PMID:32228226
- TLR9: HEP PMID:33780352
- RNU1-4: HEP PMID:32228226
- CSF3: EXP from CTD PMID:31986264 | severity, IEP PMID:31986264; IEP PMID:32360286
- MT1E (metallothionein 1E): HEP PMID:32228226; HEP PMID:32377375
- AC087854.1: HEP PMID:32228226
- CERS6: HEP PMID:32228226
- DUSP2: HEP PMID:32377375
- CDC42BPA: HEP PMID:32228226
- IGHV1-2: HEP PMID:32228226
- KIAA0930: HEP PMID:32228226
- IGHV1-69: HEP PMID:32228226
- IGKV4-1: HEP PMID:32228226
- MRPL51: HEP PMID:32228226
- CCL20: HEP PMID:32407669
- IGHV3-62: HEP PMID:32228226
- SLC1A5: HEP PMID:32228226
- LILRA4 (leukocyte immunoglobulin like receptor A4): HEP PMID:32377375
- KNL1: HEP PMID:32228226
- SHMT1: HEP PMID:32228226
- NRIP1: HEP PMID:32228226
- LINC01547: HEP PMID:32228226
- IGHV3-30: HEP PMID:32228226
- FKBP5: HEP PMID:32228226
- LINC00298: HEP PMID:32228226
- RRM2: HEP PMID:32228226
- CDCA8 (cell division cycle associated 8): HEP PMID:32228226
- STIL: HEP PMID:32228226
- IFITM2: HEP PMID:32407669
- UGCG: EXP from CTD PMID:33639165
- KCNK13: HEP PMID:32228226
- AL355987.4: HEP PMID:32228226
- PHACTR2: HEP PMID:32407669
- IGKV2D-24: HEP PMID:32228226
- CLTA: HEP PMID:32228226
- IRF2: HEP PMID:32407669
- FAM20C: HEP PMID:32228226
- NEK2 (NIMA related kinase 2): HEP PMID:32228226
- IGHV3-66: HEP PMID:32228226
- ERI2: HEP PMID:32228226
- YPEL4: HEP PMID:32228226
- CRY1: HEP PMID:32228226
- FZD5 (frizzled class receptor 5): HEP PMID:32228226
- CSF2: severity, IEP PMID:31986264
- RBBP8: HEP PMID:32228226
- REELD1: HEP PMID:32228226
- BET1: HEP PMID:32407669
- ARPIN: HEP PMID:32228226
- MKI67: HEP PMID:32228226
- CYFIP1: HEP PMID:32228226
- IGKV1-13: HEP PMID:32228226
- DHFRP1: HEP PMID:32228226
- CAMK2N1: HEP PMID:32228226
- TERT: IAGP from ClinVar PMID:28492532
- IGHV3-23: HEP PMID:32228226
- ARL4D: HEP PMID:32228226
- EIF4G1: HEP PMID:32228226
- AC022973.3: HEP PMID:32228226
- ANG (angiogenin): HEP PMID:32228226
- SLC1A3: HEP PMID:32228226
- CLSPN: HEP PMID:32228226
- KIF14: HEP PMID:32228226
- ZNF540: HEP PMID:32228226
- GAPDH: HEP PMID:32228226
- NDUFS7: HEP PMID:32228226
- KNSTRN: HEP PMID:32228226
- BCL11B: HEP PMID:32228226
- AP2S1 (adaptor related protein complex 2 subunit sigma 1): HEP PMID:32228226
- IGHG3 (immunoglobulin heavy constant gamma 3 (G3m marker)): HEP PMID:32228226
- ALDH4A1: HEP PMID:32228226
- CDK1 (cyclin dependent kinase 1): HEP PMID:32228226
- MAFG: HEP PMID:32228226
- CORO6: HEP PMID:32228226
- IGKV2-26: HEP PMID:32228226
- ZNF831: HEP PMID:32228226
- LINC02785: HEP PMID:32228226
- MARCHF1: HEP PMID:32228226
- RNASE2: HEP PMID:32228226
- GRB10: HEP PMID:32228226
- BSG: EXP from CTD PMID:32307653
- DPYD: HEP PMID:32228226
- OSTC: HEP PMID:32228226
- LAIR1: HEP PMID:32228226
- HBP1: HEP PMID:32407669
- PDZD4: HEP PMID:32228226
- LTBP4: HEP PMID:32228226
- MAP3K6: HEP PMID:32228226
- JPH4: HEP PMID:32228226
- GAS2L3: HEP PMID:32228226
- POMP: HEP PMID:32228226
- FCMR: HEP PMID:32377375
- CDCA2: HEP PMID:32228226
- UNC13B: HEP PMID:32228226
- TMEM121B: HEP PMID:32228226
- MALAT1 (metastasis associated lung adenocarcinoma transcript 1): HEP PMID:32228226
- BHLHE40: HEP PMID:32377375
- ECHDC3: HEP PMID:32228226
- BCAT1: HEP PMID:32228226
- GLDC (glycine decarboxylase): HEP PMID:32228226
- IGHV3-13: HEP PMID:32228226
- MIR181A1HG: HEP PMID:32228226
- CCL2: EXP from CTD PMID:31986264; HEP PMID:32407669; IEP PMID:32416070; 1 more | severity, IEP PMID:31986264; IEP PMID:32360286; IEP PMID:32427582
- LOC105379362: HEP PMID:32228226
- FAM89A: HEP PMID:32228226
- IGKV2-24: HEP PMID:32228226
- CLCN4 (Cl-/H+ antiporter 4): HEP PMID:32228226
- TOPORS: HEP PMID:32228226
- HCCS: HEP PMID:32228226
- H1-10: HEP PMID:32228226
- PLD3: HEP PMID:32228226
- CCL7: HEP PMID:32407669 | severity, IEP PMID:32360286
- CALCRL: HEP PMID:32228226
- FGFRL1: HEP PMID:32228226
- TMTC1: HEP PMID:32228226
- AIDA: HEP PMID:32407669
- IGHG4: HEP PMID:32228226
- RN7SKP71: HEP PMID:32228226
- IGHV5-51: HEP PMID:32228226
- CCT8: HEP PMID:32228226
- IGKV3D-11: HEP PMID:32228226
- IGHG1: HEP PMID:32228226
- IGHJ2: HEP PMID:32228226
- NMI: HEP PMID:32407669
- AC079793.1: HEP PMID:32228226
- B4GALT5 (beta-1,4-galactosyltransferase 5): HEP PMID:32407669
- ADAM15: HEP PMID:32228226
- RHOB: HEP PMID:32377375
- E2F2: HEP PMID:32228226
- CD209: EXP from CTD PMID:35255492
- PLSCR1: EXP from CTD PMID:35255492; HEP PMID:32407669
- PDIA5: HEP PMID:32228226
- IGHV1-69-2: HEP PMID:32228226
- ADPRH: HEP PMID:32228226
- IGHA2 (immunoglobulin heavy constant alpha 2 (A2m marker)): HEP PMID:32228226
- HAR1A: HEP PMID:32228226
- HK1: HEP PMID:32228226
- ADM: HEP PMID:32407669
- IGLV2-14: HEP PMID:32228226
- IFNAR1 (interferon alpha and beta receptor subunit 1): HEP PMID:32407669
- GSTM2 (glutathione S-transferase mu 2): HEP PMID:32228226
- SCARNA5: HEP PMID:32228226
- KIR3DL1: HEP PMID:32228226
- ANXA5: HEP PMID:32228226
- LINC00987: HEP PMID:32228226
- IGFBP3: HEP PMID:32228226
- IGKV1-17: HEP PMID:32228226
- SRGAP1: HEP PMID:32228226
- CPA3: HEP PMID:32228226
- SOX13: HEP PMID:32228226
- RSBN1L: HEP PMID:32407669
- IGLV6-57: HEP PMID:32228226
- TIMM8B: HEP PMID:32228226
- CROCC2: HEP PMID:32228226
- SLC9A7P1: HEP PMID:32228226
- TPI1: HEP PMID:32228226
- KLF3-AS1: HEP PMID:32228226
- IFITM3: HEP PMID:32407669 | severity, IAGP PMID:32348495
- MYO1E: HEP PMID:32228226
- NTRK1: HEP PMID:32228226
- TLR7: severity, IAGP PMID:33650967
- DUSP7: HEP PMID:32228226
- SYTL2: HEP PMID:32228226
- AC092645.1: HEP PMID:32228226
- B4GALNT3: HEP PMID:32228226
- MAGEE1 (MAGE family member E1): HEP PMID:32228226
- HJURP: HEP PMID:32228226
- CCR2: EXP from CTD PMID:33307546; HEP PMID:32228226
- RUMY4: HEP PMID:32228226
- IGHV3-11 (immunoglobulin heavy variable 3-11): HEP PMID:32228226
- IL2RB (interleukin 2 receptor subunit beta): severity, IEP PMID:32297828
- TBL2: HEP PMID:32228226
- MME: HEP PMID:32228226
- GPER1: HEP PMID:32228226
- PSMB2: HEP PMID:32228226
- CDCA3: HEP PMID:32228226
- AC245014.3: HEP PMID:32228226
- IGKV2-40: HEP PMID:32228226
- AC079781.5: HEP PMID:32228226
- BAG1: HEP PMID:32407669
- IGKV1-27: HEP PMID:32228226
- BZW2: HEP PMID:32228226
- CTNND1: HEP PMID:32228226
- TMEM106B (transmembrane protein 106B): EXP from CTD PMID:33686287
- RNASE1: HEP PMID:32228226
- TMT1A: HEP PMID:32228226
- HSD17B10 (hydroxysteroid 17-beta dehydrogenase 10): HEP PMID:32228226
- NUS1P1: HEP PMID:32228226
- CXCR2: HEP PMID:32228226; HEP PMID:32407669
- HDLBP: HEP PMID:32228226
- TWF2: HEP PMID:32228226
- SHROOM1: HEP PMID:32228226
- MYBL2: HEP PMID:32228226
- ANLN: HEP PMID:32228226
- IGHV3-33: HEP PMID:32228226
- KIF21A: HEP PMID:32228226
- KCNMA1: HEP PMID:32228226
- CA11: HEP PMID:32228226
- SNX8: HEP PMID:32228226
- RRAS (RAS related): HEP PMID:32228226
- BCL11A: EXP from CTD PMID:35255492
- IL4R: HEP PMID:32407669
- PRSS57 (serine protease 57): HEP PMID:32228226
- GPD2: HEP PMID:32407669
- AL135818.1: HEP PMID:32228226
- GGH: HEP PMID:32228226
- RN7SL4P: HEP PMID:32228226
- TRBV29-1: HEP PMID:32228226
- ST14: HEP PMID:32228226
- AC010894.2: HEP PMID:32228226
- YES1: HEP PMID:32228226
- ADAMTS1: HEP PMID:32228226
- PHETA2: HEP PMID:32228226
- MS4A4A: HEP PMID:32228226
- ARL4C: HEP PMID:32228226
- RNU4-1: HEP PMID:32228226
- IGKV3-15: HEP PMID:32228226
- PTGFRN: HEP PMID:32228226
- CST7: HEP PMID:32228226
- TMEM182: HEP PMID:32228226
- SPCS2P4: HEP PMID:32228226
- SCPEP1: HEP PMID:32228226
- HCK: EXP from CTD PMID:33617879
- CES1: HEP PMID:32228226
- IGLV1-47: HEP PMID:32228226
- IGKV1D-37 (immunoglobulin kappa variable 1D-37 (non-functional)): HEP PMID:32228226
- ADGRB2: HEP PMID:32228226
- KLF2 (KLF transcription factor 2): HEP PMID:32228226
- IGLV1-51: HEP PMID:32228226
- FRRS1 (ferric chelate reductase 1): HEP PMID:32228226
- FOLR3: HEP PMID:32377375
- ASPM: HEP PMID:32228226
- AKAP12: HEP PMID:32228226
- CHMP5: HEP PMID:32407669
- C4BPA: severity, IAGP PMID:32747830
- CLEC12A: HEP PMID:32228226
- LDLR: HEP PMID:32228226
- A2M: HEP PMID:32228226 | severity, IAGP PMID:32747830
- GATA3: HEP PMID:32228226
- IGKV6-21: HEP PMID:32228226
- IFNL1: ameliorates, IMP PMID:32854108
- CCT5: HEP PMID:32228226
- SHCBP1 (SHC binding and spindle associated 1): HEP PMID:32228226
- BUB1: HEP PMID:32228226
- HERPUD2-AS1: HEP PMID:32228226
- IL1R1: HEP PMID:32407669; IEP PMID:32416070; IEP PMID:32696007 | severity, IEP PMID:31986264; IEP PMID:32360286
- GIMAP4: HEP PMID:32377375
- HEXB: HEP PMID:32228226
- SMARCD3 (SWI/SNF related BAF chromatin remodeling complex subunit D3): HEP PMID:32228226
- TOP2A: HEP PMID:32228226
- C14orf119: HEP PMID:32228226
- LINC00402: HEP PMID:32228226
- LINC02481: HEP PMID:32228226
- CENPF: HEP PMID:32228226
- ESRP2: HEP PMID:32228226
- TMEM150B: HEP PMID:32228226
- NKIRAS2: HEP PMID:32228226
- RNA5-8SN3: HEP PMID:32228226
- IGHV1-18: HEP PMID:32228226
- FAM131B: HEP PMID:32228226
- CHRNA7: HEP PMID:32228226
- Z94721.1: HEP PMID:32228226
- YPEL1: HEP PMID:32228226
- JUN: HEP PMID:32377375
- DRAXIN: HEP PMID:32228226
- NIBAN2: HEP PMID:32228226
- RUMY2: HEP PMID:32228226
- ENPP3: HEP PMID:32228226
- COMMD9: HEP PMID:32228226
- MATCAP1: HEP PMID:32228226
- HP: HEP PMID:32228226
- OLAH: HEP PMID:32228226
- TANK: HEP PMID:32407669
- BRCA2: HEP PMID:32228226
- IGLV1-36: HEP PMID:32228226
- TMEM38A (transmembrane protein 38A): HEP PMID:32228226
- FTL: severity, IEP PMID:32365221; IEP PMID:32406594
- FKBP9: HEP PMID:32228226
- AC015912.3: HEP PMID:32377375
- IGHV2-26 (immunoglobulin heavy variable 2-26): HEP PMID:32228226
- C2: HEP PMID:32228226
- AL021155.4: HEP PMID:32228226
- NET1: HEP PMID:32228226
- IGHV6-1: HEP PMID:32228226
- NUDT16: HEP PMID:32228226
- IGHV4-28: HEP PMID:32228226
- PTCH1: HEP PMID:32228226
- NECTIN2: HEP PMID:32228226
- IER2: HEP PMID:32377375
- AC068282.1: HEP PMID:32228226
- GIMAP7: HEP PMID:32377375
- NFKBIA: HEP PMID:32377375
- ANKLE1: HEP PMID:32228226
- LINC00612: HEP PMID:32228226
- AC008440.1: HEP PMID:32228226
- IL10: EXP from CTD PMID:31986264; HEP PMID:32228226; IEP PMID:32696007 | severity, IEP PMID:31986264; IEP PMID:32365221; IEP PMID:32456948
- IGKV2D-30: HEP PMID:32228226
- GALK1: HEP PMID:32228226
- TNFRSF13B: IAGP from ClinVar PMID:16007086
- IL7R: HEP PMID:32228226
- KCTD3: HEP PMID:32228226
- NCAPH: HEP PMID:32228226
- RENO1: HEP PMID:32228226
- ISG15: HEP PMID:32407669
- IGLV7-43: HEP PMID:32228226
- SCIMP (SLP adaptor and CSK interacting membrane protein): HEP PMID:32228226
- TNRC6C: HEP PMID:32228226
- OPN3: HEP PMID:32228226
- IGHJ6: HEP PMID:32228226
- PRDM8: HEP PMID:32228226
- FP671120.2: HEP PMID:32228226
- LINC00513: HEP PMID:32228226
- MTERF2: HEP PMID:32228226
- EAF2: HEP PMID:32228226
- CYBRD1: HEP PMID:32228226
- AKT3: HEP PMID:32228226
- ABCB1: HEP PMID:32228226
- IDH1: HEP PMID:32228226
- BCL2A1 (BCL2 related protein A1): HEP PMID:32377375
- ORC1: HEP PMID:32228226
- GLDN: HEP PMID:32228226
- HTR7P1: HEP PMID:32228226
- TSHZ2: HEP PMID:32228226
- MMP23B: HEP PMID:32228226
- SERPING1: severity, IAGP PMID:32747830
- IGHV2-70: HEP PMID:32228226
- AKIP1 (A-kinase interacting protein 1): HEP PMID:32228226
- CASP4: HEP PMID:32407669
- KLF4: HEP PMID:32377375
- CEP126: HEP PMID:32228226
- CRYBG2: HEP PMID:32228226
- IGHV4-59: HEP PMID:32228226
- MARVELD1 (MARVEL domain containing 1): HEP PMID:32228226
- MT2A: HEP PMID:32377375
- SNAPIN: HEP PMID:32228226
- CCNA2: HEP PMID:32228226
- CCL3 (C-C motif chemokine ligand 3): EXP from CTD PMID:31986264; HEP PMID:32377375; HEP PMID:32407669 | severity, IEP PMID:31986264; IEP PMID:32360286
- ERAL1: HEP PMID:32228226
- ABCD1: HEP PMID:32228226
- CCL3L1: HEP PMID:32377375
- PKM: HEP PMID:32228226
- RNU6-1010P (RNA, U6 small nuclear 1010, pseudogene): HEP PMID:32228226
- AREG: HEP PMID:32228226
- C5: HEP PMID:32228226 | severity, ISO PMID:32417135
- SNX32: HEP PMID:32228226
- LINC02458: HEP PMID:32228226
- SSB: HEP PMID:32407669
- TRDC: HEP PMID:32228226
- FUCA2 (alpha-L-fucosidase 2): HEP PMID:32228226
- LPL: HEP PMID:32228226
- IGKV3-11: HEP PMID:32228226
- TMEM60: HEP PMID:32407669
- SMTN: HEP PMID:32228226
- FPR3: HEP PMID:32407669
- IGKV2D-40: HEP PMID:32228226
- PLK1: HEP PMID:32228226
- UBE2C: HEP PMID:32228226
- AC008957.3: HEP PMID:32228226
- HMMR: HEP PMID:32228226
- NOG: HEP PMID:32228226
- TPM2: HEP PMID:32228226
- ZNF266: HEP PMID:32228226
- SLC38A7: HEP PMID:32228226
- LRFN3: HEP PMID:32228226
- GCH1: HEP PMID:32407669
- IFIT2: HEP PMID:32407669
- ZFP36: HEP PMID:32377375; HEP PMID:32407669
- MRPL12: HEP PMID:32228226
- ROGDI (rogdi atypical leucine zipper): HEP PMID:32228226
- IGLV3-25: HEP PMID:32228226
- PSMB8: HEP PMID:32407669
- IFNG: HEP PMID:32228226; IEP PMID:32696007 | severity, IEP PMID:31986264
- S1PR5: HEP PMID:32228226
- IGHV3-15: HEP PMID:32228226
- PPDPF: HEP PMID:32377375
- FHIP1A: HEP PMID:32228226
- IGHV4-61: HEP PMID:32228226
- AL844908.1: HEP PMID:32228226
- AC008735.2: HEP PMID:32228226
- LHFPL2: HEP PMID:32228226
- SERPINF2: severity, IAGP PMID:32747830
- SPRY2: HEP PMID:32228226
- CCNB2: HEP PMID:32228226
- AP003717.4: HEP PMID:32228226
- TMEM107: HEP PMID:32377375
- CCRL2 (C-C motif chemokine receptor like 2): HEP PMID:32407669
- PNP: HEP PMID:32228226
- PLEKHA1: HEP PMID:32228226
- PITX1-AS1: HEP PMID:32228226
- MT-ND6: HEP PMID:32228226
- TYMS: HEP PMID:32228226
- BIRC5 (baculoviral IAP repeat containing 5): HEP PMID:32228226
- HRH4: HEP PMID:32228226
- RNVU1-18 (RNA, variant U1 small nuclear 18): HEP PMID:32228226
- WDR74: HEP PMID:32377375

Identifier: DOID:0080600
Synonyms: 2019-nCoV infection; 2019 Novel Coronavirus (2019-nCoV); COVID19; SARS-CoV-2 infection
Parent terms: is a Coronavirus infectious disease
Child terms with annotated genes: critical COVID-19 (2); severe COVID-19 (15); X-Linked immunodeficiency 74 (1)
